Organism: Rattus norvegicus
Source: Gene Ontology annotations
Aspect: molecular function
Evidence codes: IBA biological aspect of ancestor; IDA direct assay; IEA electronic annotation; ISO sequence orthology

Genes annotated directly (9):
- Ap2a1: contributes to, ISO | enables, IEA
- Ap1m2: enables, IBA; ISO
- Arrb1 (arrestin, beta 1): enables, IDA PMID:15728179
- Ap2a2: contributes to, ISO | enables, IEA; IBA
- Ap2b1: contributes to, IEA; ISO
- Dab2: enables, IBA; IEA; ISO
- Hip1r (huntingtin interacting protein 1 related): enables, IEA; ISO
- Ldlrap1: enables, ISO
- Ap2m1: contributes to, IEA; ISO | enables, IBA

Genes annotated directly: enables, IEA (4):
- Ap1s1
- Ap1s2
- Ap1s3
- Ap2s1

Genes annotated directly: enables, IBA (7):
- Ap1m1
- Ston1 (stonin 1)
- Ap3m2
- Ap4m1
- Ap1g1
- Ap3m1
- Ston2 (stonin 2)

GO term: clathrin-cargo adaptor activity
Bringing together a cargo protein with clathrin, responsible for the formation of endocytic vesicles.
Identifier: GO:0035615
Synonyms: clathrin adaptor activity; clathrin-associated adaptor activity
Parent terms: is a cargo adaptor activity
